# CHEMOPREVENTIVE AGENT

Organism: Homo sapiens
Source: Harmonizome dataset DGIdb Drug Targets 2026
Set type: drug
Association: protein-drug associations by data aggregation and curation
Measurement: association by data aggregation

Genes (9):
MUC2 GGT1 CCND1 PRKAA1 MGMT XDH NOS1 PIK3CB NFE2L2

Link: https://dgidb.org/results?searchType=drug&searchTerms=CHEMOPREVENTIVE AGENT
